Organism: Homo sapiens
Source: Probes & Drugs

Targets (15):
- SELP (selectin P): biochemical pActivity 5.13
- MAPK1 (mitogen-activated protein kinase 1): biochemical pActivity 4.8
- MERTK (MER proto-oncogene, tyrosine kinase): biochemical pActivity 6.18
- CSNK1E (casein kinase 1 epsilon): biochemical pActivity 6.11
- NTRK1 (neurotrophic receptor tyrosine kinase 1): biochemical pActivity 5.11
- TYRO3 (TYRO3 protein tyrosine kinase): biochemical pActivity 7.16; cellular pActivity 6.54
- GRK2 (G protein-coupled receptor kinase 2): inhibitor; biochemical pActivity 5.95
- AXL (AXL receptor tyrosine kinase): biochemical pActivity 5.58
- CASK (calcium/calmodulin dependent serine protein kinase): inhibitor; biochemical pActivity 7.7; cellular pActivity 7.36
- MET (MET proto-oncogene, receptor tyrosine kinase): biochemical pActivity 5.66
- ABL1 (ABL proto-oncogene 1, non-receptor tyrosine kinase): biochemical pActivity 5.46
- EGFR (epidermal growth factor receptor): biochemical pActivity 5.39
- RPS6KA2 (ribosomal protein S6 kinase A2): biochemical pActivity 5.89
- KDR (kinase insert domain receptor): biochemical pActivity 4.8
- MAP3K2 (mitogen-activated protein kinase kinase kinase 2): biochemical pActivity 6.16

Compound: PFE-PKIS 12
